triple negative breast cancer upregulated genes
Homo sapiens, Enrichr library Enrichr Users Contributed Lists 2020

Set type: gene lists contributed by users
Resource: https://maayanlab.cloud/Enrichr

Genes (304):
TNPO1, PIK3R4, HARS2, TM2D3, SDC2, FAU, DPYSL3, ZC3H12A, NTS, METAP2, UQCRC2, ITGBL1, SSH2, AQR, NLRP3, FLT3LG, JAG1, NOL9, DDX31, CASC3, SSBP4, CTSZ, HECW2, SNRNP35, ATF2,
SNRNP70, RAD9B, CCNYL3, ACTR6, NUDCD3, PLA2G4F, EIF4ENIF1, GCLM, TSTD1, GPR107, MTA1, LRRC56, ARMCX1, CUL3, SYN3, STRADA, CYP2R1, GLOD4, ETAA1, RPS6KB1, KANK4, ZFYVE19, JMJD6, RPL38, LRRK1,
SEC16A, GATA3, PPFIA1, TM9SF2, NGLY1, PEF1, GRN, PDE8B, URB1, WWP2, AKT2, VMAC, GOLGB1, NFRKB, LYNX1-SLURP2, LGALS9C, FAM135A, LYNX1, ANKS3, UPK1B, PARD6G, RAB11B, KATNB1, TMEM200A, TBL1Y,
SP4, ZNF718, PPFIBP1, ASXL1, ROCK1, NINJ1, GABRA5, DNAJC25-GNG10, TM2D1, MTFMT, SF1, ZMAT2, MR1, MAP2K2, PIAS1, B3GNT6, SOX15, ZCCHC9, ERMAP, ZNF117, CDC42EP1, ZNF160, NUCB2, TRAF6, MRPS28,
SETD6, SLC6A1, AKR1B1, RERG, CHUK, AIPL1, KLK8, DNPEP, LRRK2, BMP7, VPS28, SFTPB, RFX3, ZNF217, SNHG10, RPS3, MDM4, FTH1, MED31, PITPNM3, STK11, TBC1D10A, ACACA, PEA15, LHPP,
TMEM87B, YWHAG, HSP90AA1, FAM177A1, XKR8, TMEM168, ICAM4, FAM168A, DUSP2, ZNF728, NCOR2, RNF208, ACADM, MGAT1, SPAG8, CHN2, CCNYL2, EID3, TTC3, ZFAND6, MPP4, PLEKHH3, SFTPA1, HEPH, CCR1,
SLC29A3, LGALS9B, POLM, FBXO4, CYB5R1, ALG2, CIDEB, SPATA2, ARFGAP3, OR2A7, MFSD1, ENTPD3, EHMT1, SYT2, ZBTB11, TRDMT1, DUSP14, VMA22, AIF1L, TXNRD2, NUDT17, SFTPA2, BCDIN3D, ZNF90, LSP1,
GFOD2, IQCC, DNAJC25, ZNF557, ASB13, RC3H2, TNNC2, PIGY, POF1B, ELF2, RFT1, OR2A4, CNOT8, TSPAN6, MAST3, CILP, TMEM219, TUBB6, HSP90AA4P, ATXN2, ZNF726, CLEC12A, MID1, RPL18A, PPID,
PRKAG2, BAG4, RARG, SYT3, ABHD13, KLF5, GOLGA2, LRRC24, KRT18, NAAA, SH2B3, SENP8, RAB5B, ZNF665, COL8A2, PCDHA11, APOC1, POLDIP3, ZBED5, GAA, FBXW5, TMEM150A, ITPKB, POLR3H, LENG9,
UXT, GLTP, ZNF716, GPC1, ZNF708, TTC9, PDE7B, ZXDC, MAPDA, DNAJC28, ANKZF1, RND2, CNKSR3, MRAP2, ZNF732, RPLP2, AKAP7, FCER1A, MED1, ZNF347, FAM167A, KCNC4, SIN3B, ZNF317, SLC67A1,
FDXR, PDE6B, INTS2, USP22, STIM2, ANO8, GNG10, SNAPC5, GMFG, RAB11FIP5, FXN, FFAR2, DMC1, RBM26, MAPKAPK3, EIF2S1, ARHGEF5, CROT, LGALS8, TTC39A, TBL1X, CHMP2B, C1QTNF1, ZNF558, RPL30,
ZFP41, LIG4, LRRFIP2, SPA17, FASTKD5, ZNF595, PTH2R, DRG2, DGKQ, HIP1R, SPDYE4, ZFP28, TMEM222, PAQR3, FBXL7, CEP164, NFATC3, RNF215, DTWD1, TMEM106B, LGALS9, NBEAL2, GTF2H1, ZNF490, FXYD2,
CCNYL1, RPL31, RPS7, TBC1D22A
